Organism: Homo sapiens
Source: Rat Genome Database disease ontology annotations
Evidence codes: IAGP association of genotype and phenotype

Genes annotated directly (1):
- CFAP74 (cilia and flagella associated protein 74): IAGP from ClinVar; IAGP from OMIM; IAGP from ClinVar PMID:25741868; 1 more

Disease: primary ciliary dyskinesia 49
A primary ciliary dyskinesia characterized by onset of recurrent respiratory infections, chronic cough, and bronchiectasis in early childhood due to defective ciliary clearance and male infertility due to defective flagellar morphology and function that has material basis in compound heterozygous mutation in the CFAP74 gene on chromosome 1p36. Situs abnormalities have not been reported.
Identifier: DOID:0070762
Synonyms: CFAP74-related condition; CILD49; primary ciliary dyskinesia-49 without situs inversus
Parent terms: is a autosomal recessive disease; is a primary ciliary dyskinesia
